GO term: head development
Species: Danio rerio
Database: Gene Ontology annotations
Description: The biological process whose specific outcome is the progression of a head from an initial condition to its mature state. The head is the anterior-most division of the body.
Identifier: GO:0060322
Parent terms: is a animal gross anatomical part developmental process
Child terms with annotated genes: brain development (387); head morphogenesis (10); face development (10)
Aspect: biological process
Further genes annotated only to more specific terms: 388
Evidence codes: IGI genetic interaction; IMP mutant phenotype; ISS sequence or structural similarity

Genes annotated directly (15):
- ctdnep1b (CTD nuclear envelope phosphatase 1b): acts upstream of or within, IGI with ZFIN:ZDB-MRPHLNO-150213-2, ZFIN:ZDB-MRPHLNO-150213-3 PMID:25439725; IGI with ZFIN:ZDB-MRPHLNO-150213-3, ZFIN:ZDB-MRPHLNO-150218-1 PMID:25439725; IMP PMID:25439725
- trabd2a (TraB domain containing 2A): involved in, ISS
- gabarapb (GABA type A receptor-associated protein b): acts upstream of or within, IGI with ZFIN:ZDB-MRPHLNO-150213-3, ZFIN:ZDB-MRPHLNO-150218-1 PMID:25439725; IMP PMID:25439725
- cnbpa (CCHC-type zinc finger, nucleic acid binding protein a): acts upstream of or within, IMP PMID:21999883
- lhx1a (LIM homeobox 1a): involved in, ISS
- chd5 (chromodomain helicase DNA binding protein 5): acts upstream of or within, IMP PMID:26092436
- kctd13 (potassium channel tetramerization domain containing 13): acts upstream of or within, IGI with ZFIN:ZDB-MRPHLNO-120529-5, ZFIN:ZDB-MRPHLNO-150716-1 PMID:25937446; IMP PMID:25937446
- cep290 (centrosomal protein 290): acts upstream of or within, IGI with ZFIN:ZDB-MRPHLNO-120529-5, ZFIN:ZDB-MRPHLNO-150716-1 PMID:25937446
- wdr11 (WD repeat domain 11): involved in, ISS
- clpb (ClpB family mitochondrial disaggregase): acts upstream of or within, IMP PMID:25650066
- rbm47 (RNA binding motif protein 47): acts upstream of or within, IMP PMID:24038582
- sonb (SON DNA and RNA binding protein b): acts upstream of or within, IMP PMID:27545680
- cldn7a (claudin 7a): acts upstream of or within, IGI with ZFIN:ZDB-MRPHLNO-150213-2, ZFIN:ZDB-MRPHLNO-150213-4 PMID:25439725; IMP PMID:25439725
- ccdc32 (coiled-coil domain containing 32): involved in, IMP PMID:32307552
- chd8 (chromodomain helicase DNA binding protein 8): acts upstream of or within, IMP PMID:24998929
